Relations of Homo sapiens SLC4A8 in curated interaction databases, through Pathway Commons

SLC4A8 interacts with ABCC4 (IntAct/BioGRID) [PMID 28514442, 33961781]; ADCK2 (IntAct/BioGRID) [PMID 28514442, 33961781]; ADCY3 (IntAct/BioGRID) [PMID 28514442, 33961781]; ATG9A (IntAct/BioGRID) [PMID 28514442, 33961781]; ATP13A2 (IntAct/BioGRID) [PMID 28514442, 33961781]; ATP2A3 (IntAct/BioGRID) [PMID 28514442, 33961781]; C1orf43 (IntAct/BioGRID) [PMID 28514442, 33961781]; CA2 (BioGRID/HPRD) [PMID 14736710]; CCT5 (IntAct/BioGRID) [PMID 30021884]; CFTR (HPRD) [PMID 12403779]; DDX39A (BioGRID) [PMID 32393512]; EMC3 (IntAct/BioGRID) [PMID 28514442]; EMC7 (IntAct/BioGRID) [PMID 28514442, 33961781]; FYN (IntAct/BioGRID) [PMID 28514442]; GHDC (IntAct/BioGRID) [PMID 28514442, 33961781]; GNB2 (IntAct/BioGRID) [PMID 28514442]; GPR89A (BioGRID) [PMID 28514442]; GPR89B (IntAct/BioGRID) [PMID 28514442]; ITPRIPL2 (BioGRID) [PMID 33961781]; JUN (IntAct) [PMID 20195357]; KRAS (BioGRID) [PMID 30639242]; LCLAT1 (IntAct/BioGRID) [PMID 28514442]; NHERF1 (BioGRID/HPRD) [PMID 12444018]; NRAS (IntAct/BioGRID) [PMID 28514442]; OMA1 (IntAct/BioGRID) [PMID 28514442, 33961781].
SLC4A8 interacts with PCNX3 (IntAct/BioGRID) [PMID 28514442, 33961781]; SLC12A6 (IntAct/BioGRID) [PMID 28514442, 33961781]; SLC4A2 (IntAct/BioGRID) [PMID 28514442, 33961781]; SLC4A7 (IntAct/BioGRID) [PMID 28514442, 33961781]; SNX14 (IntAct/BioGRID) [PMID 28514442, 33961781]; SREBF2 (IntAct/BioGRID) [PMID 28514442, 33961781]; ST7L (IntAct/BioGRID) [PMID 28514442, 33961781]; TMEM63A (IntAct/BioGRID) [PMID 28514442, 33961781]; TMEM63B (IntAct/BioGRID) [PMID 28514442, 33961781]; TMX2 (IntAct/BioGRID) [PMID 28514442, 33961781]; TRIM67 (BioGRID) [PMID 36215168]; ULBP2 (IntAct/BioGRID) [PMID 28514442]; UPF3B (IntAct/BioGRID) [PMID 28514442].